Organism: Sus scrofa
Source: Gene Ontology annotations
Aspect: biological process
Evidence codes: IEA electronic annotation

Genes annotated directly (1):
- PKD1 (polycystin 1, transient receptor potential channel interacting): involved in, IEA

Further genes annotated to more specific terms (32):
GPC3, PAX2, CER1, SMAD7, GDNF, LHX1, GATA3, CRLF1, TCF21, ROBO2, SMAD6, BMP7, FOXD1, SMAD2, TMEM59L, ARG2, KIF26B, FOXJ1, FGF1, SOX9, SMAD5, OSR1, WNT11, HES1, BMP2,
SLIT2, GREM1, SFRP1, WT1, HS3ST3A1, HS3ST3B1, TGFB1

GO term: mesonephric tubule development
The progression of a mesonephric tubule over time, from its initial formation to the mature structure. A mesonephric tubule is an epithelial tube that is part of the mesonephros.
Identifier: GO:0072164
Parent terms: is a tube development; is a mesonephric epithelium development
Child terms with annotated genes: ureteric bud development (32); anterior mesonephric tubule development (1); posterior mesonephric tubule development (2); mesonephric tubule morphogenesis (17); mesonephric duct development (3)
